# Acute Pharyngitis

Organism: Homo sapiens
Source: Harmonizome dataset DisGeNET Gene-Disease Associations
Set type: disease
Association: gene-disease associations curated from genetic association studies
Measurement: genetic association by data aggregation from genome-wide association and other genetic association studies

Genes (8):
GALNS, GAST, IL18, PAGR1, PTGS2, IL1B, MT-CO2, TLR4

Link: https://www.disgenet.org/browser/0/1/0/C0001344
